# inositol metabolic process

Organism: Candidozyma auris
Source: Gene Ontology annotations
Aspect: biological process
Evidence codes: IEA electronic annotation

The chemical reactions and pathways involving inositol, 1,2,3,4,5,6-cyclohexanehexol, a growth factor for animals and microorganisms.

Genes annotated directly (1):
- B9J08_001297: acts upstream of or within, IEA

Further genes annotated to more specific terms (3):
- CJI97_003193
- B9J08_003121
- CJI97_002817

Identifier: GO:0006020
Synonyms: inositol metabolism; vitamin Bh metabolic process; vitamin Bh metabolism
Parent terms: is a polyol metabolic process
Child terms with annotated genes: inositol biosynthetic process (1); inositol catabolic process (2)
